H4K20me1_HepG2_hg19_1 (part 2 of 2)
Homo sapiens, Harmonizome dataset ENCODE Histone Modification Site Profiles

Set type: histone modification site profile
Association: gene-histone modification site profile associations by modification of histone near gene in cell line
Measurement: histone DNA-binding by ChIP-seq

Genes, continued:
PARM1, TSLIG2, C9orf50, NFRKB, GATAD1, DCXR, SETBP1, RP9, IKZF3, TTC21B, MRPL41, SNX17, KLHL9, CLASRP, SLPI, CHSY3, SNED1, EID2, THAP3, TNK2, NPC1, LOC63930, BUD13, SAT1, TMEM181,
MARCHF9, DGKZ, KIF1B, SST, CA4, SYT5, MIR3160-2, HAAO, TIMM17B, SMARCA1, LINC00466, NEMF, TREM1, ZNF564, KAZALD1, WDR74, CST3, FBXO9, NHLRC1, DIABLO, TSEN34, BRINP1, POP7, FBH1, MTCH1,
NDUFA5, XYLT1, ORAI1, LHX2, GRM2, C21orf58, ZMAT2, EXOSC7, ZNF212, VMA21, MAFA, ZMYND11, PEDS1, H2AZ1, OR9K2, PLEKHF2, C2orf68, MIR1238, HHATL, KLC4, ZNF800, TLK2, GBX1, MIR663B, BMAL2,
MAFB, MIR639, GPS1, COL1A1, MORC3, GNB2, GRPEL1, ATP6V0A1, MANBA, NDUFB10, ASCL1, MORC4, STAM, PLBD2, NCOA3, COX4I1, ESPN, SNORD100, ADAP1, NKX2-2, PPME1, NIPA2, LOC100630918, PRELID1, RTCB,
OGFR, TBCC, DNAJB12, SLC6A6, ODAD3, MYO18A, PPP2R2C, COL15A1, FAM163A, NYNRIN, MXD3, CDNF, LYPD6B, SDHC, DUSP12, UQCC5, FOSB, COPS4, MYO9A, PRMT9, ISL2, DNAH1, MED10, NME1, CENPI,
MBD2, SPACA6, SCARNA12, HS6ST3, NDUFAF4, METTL22, ESAM, H1-2, RBAK, CFAP221, WDR44, PDCD7, WNT9A, ZUP1, PDRG1, TRIR, H2BC15, ANKRD52, KRT8, TMED1, ZNF703, PALD1, KCNH6, GALNT18, SOWAHB,
ADAM23, PPDPF, PCDH1, HNF4A, ATP6V1E1, ANAPC11, NCOR1, ITM2B, PGS1, PREB, MIR185, USF2, NEU1, DISC1, KCNK4, ABHD18, RPL36A, PDLIM7, RETREG2, ITFG1, NTAQ1, PIGL, NPR1, KLF14, KCNMB1,
INO80, FOXD1, ABHD17A, BLOC1S6, IER5L, ZFTA, PIN1, CD151, NT5C, ZMYND19, LIN7C, SNORA48, EDRF1, NHERF2, PRKD1, RRAGA, PSMA3, TOB2, MAGEL2, ATG3, SNORD38B, TMX2, PSMA3-AS1, HSPA14, SNORD22,
EMSY, HDAC3, DNAJC25, EPS15L1, CHST1, ARL8A, SMAP1, MAP3K11, LINC02908, GPALPP1, SNAP29, DNAJC30, SPTAN1, YPEL5, MAT2A, NAA80, SLC32A1, CENPT, SESN1, SNORA38, RUBCN, PSMB1, FBXL20, TWF2, BTBD6,
FZD8, MBTPS1, SF3A1, H2BC5, KBTBD6, TNFAIP2, MIR3201, LHFPL7, ZFP1, MAF1, INA, TBC1D24, CCNC, LOC100133315, DTX4, HOXC12, TEKTIP1, TBX20, PRSS23, TBC1D16, STK4, BHLHE23, SNORD87, LOC646471, ABHD17C,
SNORD29, DEFB135, FXYD1, UBALD1, LNPEP, VDAC3, MIR3158-1, PIK3R2, MIR3913-1, SPAG9, EBF4, DUOX2, HSPH1, C5, SPIDR, TMPRSS2, TESC, SCGN, CLSTN3, TTYH2, MIR208A, CDH3, SYS1, SNX16, SLC34A2,
RBM22, NPBWR2, ADM2, MANF, SCARF2, SCAP, TERF1, ELF2, TAX1BP3, DENND5A, PGAP2, NUDT15, IFNA13, HACL2, MTNAP1, SNORD18B, NIT1, GLT8D1, APEX1, TCF15, NDUFAF8, PPY, RBM6, TECPR1, SNORD58C,
MIR494, MIR1193, CATSPER2P1, GPR18, POLR3K, TIGD5, CNPY4, GFOD1, SLC9A1, XPR1, GLB1L3, SLC5A3, AKIRIN1, TOR1AIP1, LPIN3, FBXL14, MEGF11, TOGARAM1, MIR148B, CFAP61, CGRRF1, MIR141, ALDH2, DDX6, CDK5RAP1,
LGI3, LOC100129148, TALDO1, OPA1, ACTR3C, XXYLT1, MIR210, SYAP1, LTBP1, MRPL36, SOX9, SNORD86, LRRC24, ATMIN, PKNOX1, CRYBB2P1, ELP4, MARCKSL1, PRKCSH, DMPK, RAB8A, TMEM87B, GATD1, AGRN, GSR,
FBXL3, RAET1G, MIR5095, GCC2, MMP11, HIPK3, HDGFL3, CSPG5, PRDX2, PSTPIP1, WDR37, MIR4804, SYNGR2, KIF21A, PLEKHF1, COXFA4, STUB1, HECTD4, APOE, TPX2, MRPL14, FBLN2, DDX55, CSAD, TPSD1,
CHML, CD82, APLP1, DCAF6, HDAC10, PAK2, SH2B1, SBDSP1, IPO13, GABARAP, PDE9A, CAPN15, RPL29, ZBTB11, RRP9, ZNF718, MAP6, MRPL44, EIF2AK3, GNA14, YRDC, MAPK9, HMG20B, HSD17B4, DOLPP1,
PLEKHJ1, NMRK1, ATP5MG, YBEY, B3GALT2, ST20-MTHFS, PPP1R13B, ACTR5, CRTC2, PDLIM1, LKAAEAR1, LDAF1, HRAS, CLMB, ATP6V1C2, RGS12, SYN1, CHD1, NPPB, MIR578, SHH, NKAIN2, SLFNL1, XPNPEP3, SLC16A2,
EPCIP, P3H1, COX6A1, MIR3189, MIR663A, FSAF1, TMEM72-AS1, MIR378C, SNORA31, UBFD1, MINPP1, MIR106B, RPS28, BRD10, RTP2, P4HB, MRPL12, FGF1, HES1, ENTREP2, FGF10, DCAF7, CNDP2, MIR3165, UBL4B,
HDHD3, CYTH2, RPL26, GABARAPL1, RNF114, TIGD2, DFFB, RPAIN, SEPTIN3, BDNF-AS, LDHC, NOP14-AS1, UMODL1, DBX1, VGLL2, RECQL4, SLC35G2, AAR2, PPP4R1, NOTCH3, FHAD1, KTN1-AS1, APOA2, MIRLET7A1, ZNF253,
GPX1, DPH1, ZNF367, SLF2, RABEP2, DNER, RTF1, PLK3, ZBTB48, SNORA30, GIGYF1, PTPA, SELENOT, NDUFA6, ADIPOR1, FAAP100, ADM, UBB, DIRC3, SV2B, DDA1, RPL7A, PTGS1, SEC24B-AS1, COL5A3,
HIC1, ARK2N, NOL9, ABCF3, RNF157, ABCA15P, PRPS1, SLC7A11, NOLC1, SDC3, ZNF57, JPH2, S100P, FAU, TRIM7, VPS9D1, ANP32A, SUCLA2, ELOVL2, CISH, DCAF12, MATCAP2, PCSK5, PNO1, NOP14,
OR1L1, MVP, SKOR1, ERAS, GCLM, CROCCP2, GEMIN7, TTC19, INSM2, SUMO3, RAB24, CLTA, RGL2, PCGF3, PTPRR, POLR2D, PJVK, LINC00160, ZNF821, CRISPLD2, ZFP36, ZBTB35, RAB40C, KATNIP, ERMARD,
GEMIN4, SLC25A40, PIP5KL1, DNAJC25-GNG10, HERC1, ANKRD28, UPF2, PTPRT, NDUFA7, MIR135B, SYT15, R3HCC1, H2AZ2, CDC42SE2, RADIL, GLG1, RCBTB1, COX11, CTNND2, DAPK3, TMEM60, SLC9A3-OT1, SLC25A5-AS1, HSF5, RPL14,
PSMG1, CWC15, ERI1, MIR374C, CHST11, IPMK, WDPCP, ARL1, DRG1, CEACAM3, MIR614, TRAPPC4, MIR3609, MKX, MAST4, SCARNA18, MIR4256, TMA7, POLR3A, ZHX1-C8orf76, LOC729970, ING3, FRMPD1, PDE6B, AP2S1,
SLC46A1, FASTKD5, UQCRC1, B4GALT5, GBX2, XKR9, CDC20B, MPP3, KIF13B, HYAL3, RNF123, SAMSN1, CDC37L1, ZACN, SHPRH, MIR661, TSC1, PSIP1, ARRDC3, MIR1292, ARAF, TRMT10C, DYNC1LI2, DHFR, SEPT5-GP1BB,
SPATA46, PACSIN1, PDHA1, NDUFS4, SLC9A3, CLNS1A, NPC2, USP48, NDUFA2, MYOD1, PSAPL1, HCFC1R1, CSRNP2, SLC35F3, H2AC8, MIR1291, ACTR1A, ST13, PAN3, TMEM53, SOAT2, TARDBP, WDFY1, LRP6, FTL,
RNF26, PCNP, PQBP1, GSX1, DENND6A, TRIM13, CTNNA2, MIR3648-1, SNTA1, SPATA2, NODAL, DHRS2, TMEM63A, SACK1G, PLPP5, SNRNP40, CXCR2P1, MRPL2, STARD4, SLC25A4, CHCHD7, HINFP, METAP2, PCMTD2, ZNF823,
EGR1, HTR3A, NDRG2, UNK, ARF6, COX6B2, WDTC1, DPH3, FBRS, NPM3, PRXL2C, MIR411, C9orf78, MIR4738, PRDM6, RALGAPB, H3C3, PYGB, C1orf122, NDUFB6, ATXN1L, NHP2, POLR1H, GOT1, EXOSC4,
MRPS18C, GRK4, DHX35, THSD1P1, PLIN5, BLTP2, BOK-AS1, LYPLAL1, YIPF3, ITPR3, OSGEP, DRAM2, SNORD81, SSTR2, SCFD1, DNAJB13, IPO11, PPM1F, TRIM11, ANGPTL2, APPBP2, WRAP53, A4GALT, TUFM, CCM2,
MIA3, TGIF2-RAB5IF, FAM89A, CASP3, GINM1, PACC1, DAZAP2, RPS8, MIR16-2, INPP5F, GATC, MIR93, INKA2, MIR3190, GNG3, VOPP1, PTK7, MIR3613, PCIF1, GTF3C4, LOC145837, CHSY1, CDH23, SSB, ALG11,
XRCC6, IGFBP5, ZSWIM7, EIF4G2, IL3RA, EIF2A, FAM131B, BMP6, GLRA1, CDA, GRM4, MIR3191, CYP51A1, NPTX2, MIR323A, CHERP, LARP1B, LOC338963, DDX52, SNORA10, LINC00518, SNORD54, MLF2, SLC1A1, SNORA68,
CHURC1-FNTB, CEP76, SWSAP1, FEZ2, UTP6, RSRP1, NTMT1, MIR1343, CRYM, MCMBP, CNOT11, GGTA1P, ETV7, USP12, IFT20, ZDHHC20, CIRBP-AS1, DDX49, EIF1AY, TMEM120B, NFE2L3, ANP32E, SNORD50B, HNRNPUL2, C1orf52,
MN1, UBOX5, PTOV1, KRT5, ARL8B, LEMD2, EMC6, INAFM1, DPF2, TSNAXIP1, OGFOD1, RARS1, KIF21B, MIR921, LILRB5, KCNG4, LMAN2, HOXD9, GUCY1A2, TAF8, ENDOG, H4C16, TMEM201, NT5DC3, UBE2G2,
ZNF607, SNORD97, MIR4683, GUCD1, NIF3L1, MEAF6, BAZ2A, ZNRD2, RPL10, RETREG3, SLC4A8, PNKP, FBXL12, POLR3H, SMPD3, CDC20, ELF3, FBXO3, LRRC42, C2orf72, GOLGA7B, FXR2, SYS1-DBNDD2, TRMT61A, RUSC1,
FPGS, MTFR1, SMG1, RHBDL3, ARPC5L, FAM53C, AGFG2, SNORD56, MIR3618, THUMPD1, COX7C, REPIN1, OSTF1, KLHL23, ING5, R3HDM1, SOS2, GPR162, SHQ1, ZNF275, DDIT3, LTO1, SMIM7, MMGT1, AGBL5,
UXS1, SF3B2, SNRPB2, RALA, NPSR1, SMPD4, SNORD42A, LRIG1, CKAP2, SART3, MIR148A, HCRTR1, RNGTT, LMNB2, RANBP10, TRIM68, PTPN18, PDCD5, ENSA, MGAT2, LAMC1, TTC9C, RAB9B, ZNFX1, MIR4727,
FLT1, LGALS16, CAPZA1, LONP2, CMC2, SNORA71B, FAM20C, SLU7, ZNF195, PARP3, UBE2H, LRRC27, UNC119B, F10, ZNF775, THSD1, SNORD80, RNF216P1, SNORA71A, PPP1R12B, NCKAP5L, CKAP4, C5orf22, GPR153, DTNB,
AASS, SCRIB, UNC80, RNU5D-1, EIF3K, LGALS13, BUD23, PON3, ANKRA2, BOK, SLMAP, LSM12, TTC31, MIR32, ZNF3, LOC727710, FAM53B, SNORD60, MIR3136, NEURL2, MIRLET7E, MRPL57, HMOX1, CEP57L1, EDC3,
PMS1, PDXDC1, CASP8, SNORA63, RIC8B, GGCT, PGBD4, RIOX1, BCL7B, SLITRK6, ZNF598, COG7, SNORA71E, ZMYM5, ZRANB3, MIR4678, SEL1L, ACSL6, ADARB1, SAP30L, KCNS1, COX14, HEXB, C1orf50, ELOVL1,
SLC26A11, SNORA50A, MGRN1, ICAM4, FOXE3, RPAP2, DACT1, LACTB2, ERCC6L2, IFT25, ACTR1B, EARS2, CEP57, LINC02817, UBN1, COX5A, CNBP, PDLIM5, DYNLT2, NUP153, NPTX1, ESRP1, CCDC92, MIR29A, SEZ6,
TANC1, CXCR4, VCF1, MIR1253, SLC13A3, MOAP1, CERS4, CD63, POLR1C, N4BP3, LOC200726, PAX6-AS1, LRIG2, TUSC2, GAL, SUZ12, RPL30, GPR26, ASB18, H3-3B, SIGLEC10, ZSWIM8, PHTF2, CPEB3, BHLHE41,
DKFZP434A062, NBPF10, HEG1, L3HYPDH, ALYREF, TBC1D22B, DDX50, DNAJC16, NPB, HES7, TRPC1, MRFAP1, MUCL1, ERCC6L2-AS1, DBI, RPS26, VCL, VSIG10L, PLCL1, ASPG, MIR146A, MBD1, ZNF394, SNORD10, NFATC2,
PIGY, SNORD138, DBNDD1, SLC13A4, TMED4, MIB2, TEAD1, TUFT1, SNX25, TMEM203, RAB5IF, FDX1, M6PR, FNBP4, NICOL1, ZNF441, FNDC5, TMEM259, SNORD59B, GGN, INTS15, PLRG1, RO60, MIR4520-1, SKA3,
FBXL6, WASHC4, AGGF1, BTBD10, KCTD11, TPRA1, FOS, RPL37, ATP8A2, DORIP1, MIR3655, TMED9, UROS, TSEN54, KHDRBS3, NID1, PACSIN3, SNORD55, SEC11A, SNRPE, HTRA2, SMCR5, AUP1, POLR1B, GFOD2,
RASA2, NECAB3, PKDCC, OR52M1, HEXD, URB1, ABCC8, EAPP, MIR554, ECHS1, HSP90AA1, LENG8, PRKCZ, LRRC46, ELP2, ATG2A, CXCL2, OLIG2, ZFP14, SART1, HERC4, CMTM6, TRAF2, TIMM22, IPO9,
TSPAN4, LYRM4, MLLT10P1, SLC4A11, SNORD24, PLD6, PIK3C2A, PARD6B, SYPL2, MSH3, ARRDC1-AS1, SEMA3F, ANKRD16, SUGP2, PSMD2, ABL1, IDE, CMTM8, CHTF8, SMARCD1, TMEM132E-DT, INTS7, RELL2, NKD2, SPICE1,
MTCL3, DNAJC8, SNORD57, TTTY15, ZNF771, MIR25, DLEU1, CNOT3, KDM4A, CCDC51, PITPNA, KRI1, SNORA80E, HBP1, CPOX, ZNF765, LOC646626, MAP3K3, NUMB, C1orf115, SLC1A2, LIG1, CDCA4, SLC18A3, MEGF8,
FAF2, ACTR8, MTFMT, DGKI, CYB5R3, PDE12, IGFBPL1, ZNF556, URM1, PUS1, TDRD1, FERMT3, MYL9, ZNF180, PBX3, RAB3GAP1, UBE2S, LOC149950, EML5, MPO, RRN3P3, LRRC61, MIR22, CCT6A, PRR14L,
MIR3940, SNORD110, MIR4289, BFAR, TAC4, SNORA4, AMELX, ZNF595, ALX4, PPP2R1A, CLVS1, ELMOD3, SNORA56, CDX2, ZFAS1, CHMP1B, CDK2AP2, CLK4, IDH3A, TAOK1, ASB16-AS1, AP2A2, SOD2, USP39, RAB11FIP3,
PNRC2, METTL2B, TIMM9, DLG5, CARD10, CIC, RAB4B-EGLN2, TERF2, RFNG, MIR3926-1, MPC2, SNHG28, LARP4B, ZNF664, LINC00273, RPAP1, RNU5E-1, CCT2, DLL4, BAG5, RPS20, ZCCHC24, ZNF782, KPNB1, SNORD31,
LAMP1, PSME3, DTL, POLR2L, FLOT2, ITPR1, SARAF, FCHSD2, LOC729911, PHB1, TAS2R9, PRNT, TUBB2A, EFNA4, PGLYRP4, SMARCB1, FAM216A, SNORD65, ATP6V0B, OSMR, DCTN2, CEACAM1, FBXL9P, UBR4, FOXS1,
STAMBP, LHX1, PPIL3, MTERF2, MPHOSPH8, OTUD1, GSDMB, LOC148413, RNF34, MARCHF4, LAP3, VDAC2, PSMD3, GLMN, AACS, MIR4632, MIR4749, NDUFA8, PSMB4, BANP, GMPS, EPS15, EIF3D, MIER3, PCBP1,
H2AC7, RRP7A, RPRD1B, SNORD116-23, SNORD116-21, RNF103-CHMP3, MUTYH, DNAAF10, KGD4, TP73, SNRPG, ST20-AS1, BSDC1, OTUD4, SLITRK1, CD24, MT1H, SSU72, CBLB, SNORD117, DNMT1, FAM135B, PI4K2B, MIRLET7G, ZNF79,
MAGEA11, GCN1, CRH, PDE8B, TMF1, SCARNA4, ARTN, PPM1G, PSMA5, VIP, CISD1, CLTCL1, TIMM13, FBXO42, CIAO1, IRF1, ARMC5, UST, ERP44, GTF2A2, TRAPPC5, ATP5MGL, MCM7, ZNF770, KHK,
ERLIN1, TRAF7, FAM177A1, ENTR1, MIR4654, TRAPPC9, MIR421, EHMT1, PTDSS2, SZT2, SNORD58A, ALOXE3, SNORD21, MAP3K14, PSD2, DAPK2, H2AX, H3C10, METTL25B, SPINDOC, MIR4700, ZNF12, CHST9, SMU1, POGZ,
TRIM37, ZDHHC7, CCNH, CASKIN2, ABCB10, DYNC1H1, MIR15B, PIM2, RDH14, SEMA4G, PRRT4, ZNF623, PLN, PLAG1, CENPBD1P, MED22, NKRF, NRAD1, MIR380, OXNAD1, ST20, TMUB2, PSMC5, RLIG1, MBD6,
PPP6C, ALG13, SHISA7, FAM117A, MAF, ATP6AP1, MIR4775, SNRPD1, SRXN1, EPPK1, MIR3158-2, TJAP1, DHX36, RXFP3, NEBL, MAP2K2, CTR9, GART, LOC100131635, MIR4531, LACTB, ZNF8, MIR570, LRP4, DLG4,
H4C5, TMCC3, TNC, B3GALNT2, COX8A, ZKSCAN5, KCTD2, FOXN4, PSPC1, SSPOP, YAE1, OSBP2, MIR4646, MTMR10, TSNAX-DISC1, STXBP4, H2BC11, PABPC1L, TEAD4, CENPV, PRPSAP1, C15orf40, CLN6, SNORD33, CORIN,
BRWD1, RNPS1, PROM1, C21orf91-OT1, PIGF, NRP2, VHL, TMX2-CTNND1, EAF1, NKX2-3, UBE2W, C2CD3, CNTFR, DDB2, SNORD26, SNORD4A, RALGDS, KAT14, ASIC4, HAPLN2, NR1H2, DIP2A, FANCF, RABEP1, ORMDL2,
SEPHS2, ZIC5, PTCD1, P2RY6, UTP4, MFSD12, SNORA41, REEP1, SLC25A5, NR0B2, ZDHHC17, EEF1D, MIR3907, MOB1A, SNORD63, NPLOC4, CAMK2G, EMC8, NANP, PRDM12, MAK16, SAXO4, APOH, SNORD83A, AHSA1,
TRAPPC12, PAN3-AS1, LRRC14, WIPI1, PLK1, BIRC2, TMEM167B, LOC100129931, SLC35E3, YKT6, EIF3B, BAG4, MED15, ACTR2, MAML1, SNORD66, LRP10, GDI1, TP53INP2, RIOK1, SSNA1, CLEC2L, HADHB, SCIMP, TNFAIP1,
TMEM62, NT5C1A, OAT, BLOC1S4, USP49, RFXAP, MAP4K1, PAPOLG, GIT1, CAMK4, ZSCAN29, SERF2-C15ORF63, HADHA, RIMS2, MRPL42, PRDM4, KCNC3, ID2, GADD45G, RNF185, TMED2, TXN, PLPBP, PTPN9, SNORA55,
CACTIN, ADCY3, SNORA49, NKX1-2, PRKAA1, ZNF548, SAPCD2, HDDC3, SPTLC2, PGAM2, CITED2, ITGB1BP1, TTTY5, CD300LD-AS1, TMX4, SPECC1L, SLC7A14, SNORA44, TOP3A, YEATS2, MTRF1L, THAP11, SERTAD4-AS1, GRIN2C, GRK6,
LOC150935, WNT6, SNORA80A, MGAT4B, MAPK1IP1L, CD74, CD59, SHARPIN, NIN, PCK1, RAB11B, DESI1, FLJ16779, PRPS2, SNORD88A, VSX1, HRH2, ATL1, DMRTA1, SUFU, PRPF8, FASTKD3, RIF1, ACD, SLC25A30,
LOC284648, FBXL19-AS1, LCAT, ST8SIA5, FOXL2, MIR4680, PIEZO2, SPINK1, NFATC4, NARS2, NCBP2, CCNT1, FTO, OTUB1, MLXIPL, ZC3H14, C10orf95, ASMT, NALF2, ASCC1, CCDC142, FANK1, CNST, LNP1, CPLX2,
LINC00526, SYT3, CDON, ENHO, CCSAP, CRB2, DYNC1LI1, B4GALNT3, ANKLE2, PACSIN2, CAST, RBM8A, OGFOD3, SLC10A5, NHSL3, SUPT6H, EIF3L, CTDP1, TM7SF2, RUNDC3A, COG1, CPLX3, ADHFE1, MSI1, GFRA2,
GAD1, MAU2, MIR758, CHURC1, VWC2L, ITFG2, SNORA3A, DDIT4, PITPNM1, BRI3BP, SNORA24, OSR2, AMELY, ARL6IP4, RCN2, C2orf69, MZF1, NUP88, SAMD10, LOC440434, TRPC7, PET117, POLR2A, LIN28A, VPS4A,
SNRPD2, RNF217-AS1, MGC16275, TTPA, ATOSB, KDM4D, NDUFS1, ATP5F1C, UBAP1, GTF3C1, CHST12, DGKQ, SNORD124, PBDC1, KREMEN1, RHBDF2, FOXL1, RIOK2, SPSB1, MOCOS, ORC1, INHBE, CRLF1, WDR77, PGPEP1,
TEX22, ANKMY2, LPCAT4, TEPSIN, CAB39, SEC61G, CA8, SNORA61, ARHGAP17, VPS39, COL20A1, PAEP, USP1, KCND3, MUC12, TCF7L1, VAMP2, CRBN, ELAVL3, ABCC10, FAM13B, NMT1, CDCA3, MTFP1, CDK4,
LUC7L, ZNF318, ROPN1L, UBA2, WNT1, DIPK1B, POLE, RSPO1, COPS3, URB1-DT, FBXO5, ORC2, MTHFD1L, TMEM163, SYNPR, SNORD88B, HAS2-AS1, TFB1M, NSG1, PKD2, CHPF2, PIP4P1, WDR59, ZFAND1, SNORD72,
ZSCAN22, VPS29, SLC35F6, ESF1, ZNHIT3, SPACA7, CAMK2N2, TMEM50A, NSMF, B4GALT2, MRI1, TBR1, UFM1, ZMIZ2, IDI1, MIR627, MTRFR, LAS1L, RFLNA, MYPOP, PPP1R12C, MAPK8IP1, VAMP3, FIZ1, WWOX,
PTMA, SNORA8, AMER1, UTP14C, KIR3DX1, SIN3B, CAMSAP3, PITHD1, SACM1L, IPO8, H4C11, HTR1A, EPRS1, C5orf15, WBP11, MIR192, IMMP1L, DLST, ZNF576, BMP4, RNF168, RBFA, MYO9B, OSBPL11, ATF1,
LAMTOR3, STRIP1, ZNF503-AS2, ULK1, SNORD69, ISG20L2, GPSM1, SQSTM1, MIR124-2, MIR4285, MUM1, KCNG1, KCNH1, SORBS1, AMMECR1L, KRCC1, CELF1, TLCD3A
